coenzyme A biosynthetic process
Macaca mulatta, Gene Ontology annotations

The chemical reactions and pathways resulting in the formation of coenzyme A, 3'-phosphoadenosine-(5')diphospho(4')pantatheine, an acyl carrier in many acylation and acyl-transfer reactions in which the intermediate is a thiol ester.

Identifier: GO:0015937
Synonyms: CoA biosynthesis; coenzyme A anabolism; coenzyme A biosynthesis; coenzyme A formation; coenzyme A synthesis
Parent terms: is a coenzyme A metabolic process; is a sulfur compound biosynthetic process; is a purine-containing compound biosynthetic process; is a nucleoside phosphate biosynthetic process
Aspect: biological process
Evidence codes: IBA biological aspect of ancestor; IEA electronic annotation

Genes annotated directly (4):
- ACOT7 (acyl-CoA thioesterase 7): involved in, IEA
- PPCS (phosphopantothenoylcysteine synthetase): involved in, IBA; IEA
- COASY (Coenzyme A synthase): involved in, IBA; IEA
- PANK2 (pantothenate kinase 2): involved in, IBA; IEA

Genes annotated directly: involved in, IEA; IBA (4):
- DCAKD (dephospho-CoA kinase domain containing)
- PANK1 (pantothenate kinase 1)
- PANK4 (pantothenate kinase 4 (inactive))
- PANK3 (pantothenate kinase 3)
